Transcription factor: Nkx2-1 (NK2 homeobox 1) (part 2 of 2)
Species: Mus musculus
Database: TFLink, small- and large-scale evidence

Targets, continued:
Itih4, Rdh16f2, Ascc2, Hycc1, Serpinh1, Plcd3, Vapb, Nkx2-1, Gatd3a, Stmn1, St18, Noc2l, Wdr11, Homer3, Sco1, Zfp119a, Diablo, Zfp612, Slc25a3, Ndufa5, Snip1, Lbp, Brme1, Fndc3a, Rhot1,
Icam5, Trim36, Snf8, 6330409D20Rik, Cfl1, Taok3, Cep120, Pias1, Apba2, Sh3bgrl3, Frmd4b, Tcf4, Akr1c19, Zfp871, Tcaf2, Hmgcs1, Sult6b1, Lancl2, Serbp1, Ark2n, Rab27a, Lrrc63, Npas2, D3Ertd751e, Spin1,
Mmgt1, Pxn, Tsc22d2, Sec11c, Ssmem1, Abcb8, Tspan33, Khdc4, Dglucy, 6820408C15Rik, Vkorc1, Xpo1, Macrod2, Mkln1, Gcc1, Cyb561d1, Ap4e1, Nsmaf, Pole3, Gnpda1, AU040320, Gipc2, H2ac8, Mcat, Csnk1g2,
Zranb3, Rnf40, Marveld3, Rpl30, Mthfr, Dlgap4, Plekhh3, Fam110a, Rbck1, Ptpra, 2410002F23Rik, Ywhaq, Plpbp, Zscan21, Ramacl, Stoml1, Gm10778, Tbp, Stk4, Ppm1d, Pou6f1, Slpi, Atxn1, Foxa1, H2ac18,
Rexo4, Abcc3, Baz1a, Pus7l, Dalrd3, Primpol, D7Ertd443e, Trabd, Gdf1, Dcxr, Mocs1, Fchsd2, Lyset, Cela3b, Dnajc14, Klf10, Zkscan6, Prdm1, Atp5po, Dnajc8, Emc10, BC024978, Leng8, Nup50, Dusp3,
Rbm18, Tex10, Ephb3, Gid4, Pi4k2a, Arl15, Ints8, Atp5f1e, Sgk3, Rnd3, Unc5b, Wdr18, Tuba4a, Igsf11, Lclat1, Kcnq1, Polr3d, Limd1, 6430550D23Rik, Meis2, Ssh1, Naa38, Tomt, Dpm2, Baz2a,
Lasp1, Prkag2, Hip1r, Xrcc1, Ppm1b, Bend7, Mgat1, Dazap2, Epo, Snx30, Xrcc6, Orc4, Creld2, Adamtsl4, Sbf1, Nup35, Tm2d3, Mrnip, Slc41a3, Tyro3, Fndc3b, Mycl, Mtfr1, Adgre5, Sh3tc1,
Ankrd22, Upk3bl, Aif1l, Arhgap31, Zfp963, Mtfr1l, Sult1a1, Msn, Slco2a1, Immp1l, Irs3, Cds2, Ptprj, Tprkb, Rnf123, Camk2a, Farp1, Wdr83, Podn, H2ac7, Dhx35, Gys1, Ccpg1, Cracd, Zmat2,
Timm21, Hbegf, Il34, Myt1l, Marveld1, Bst2, Med19, Dcaf6, Cox10, Glmn, Camk2n1, Blcap, Actn1, Unc13b, Cnep1r1, Gata6, Usp37, Secisbp2l, Lats1, Grsf1, Ldhd, Hint2, Mrps34, Parp8, Gpatch1,
Tmem63b, Atp8b1, Shkbp1, Rap2a, Mamstr, Pink1, Ccndbp1, Ctps1, Cd63, Ankrd46, Kansl2, Ppp3r1, Cnot6, Abhd5, Asph, Spaar, Dnajc10, Sde2, Fcgrt, Rnft2, Zfyve27, Tns3, Rpl18a, Haus7, Crat,
Cblb, Hdhd2, Hey2, Pick1, S1pr2, Rph3al, Surf6, Klf11, Serpine1, Prr11, Wls, Hmg20a, Sec14l3, Vamp4, Zfp946, Nolc1, Gnpat, Osbp, Cdc42ep4, Kri1, Atp5mc2, Dtx3, Gnas, Etf1, Inpp1,
Mbd5, Ntmt1, Larp1b, Rab5c, Bcam, Mllt11, Opn1sw, Clip4, Cep170, Sypl1, Rbm5, Zfp438, Dtna, Pwwp2b, Rnf41, Fa2h, Trio, Pih1d1, Pi4k2b, Vmp1, Pkig, Naf1, Nr2f6, Nme6, Lrrc71,
Smc4, Cntrl, Slbp, Bub1b, Ptms, Tbc1d2, Slc38a6, Gale, Vps28, Kcne2, Atp4a, Fbxo27, Socs6, Fam3a, Rtf2, Sdc1, Irf9, Nipal3, Alpk2, Cltb, Rsu1, Ctsb, Cox11, Xndc1, Bcl10,
Mrpl43, Tuba1c, Megf9, Myo7a, Cherp, Ppdpf, Trim27, Cbx8, Kti12, Eid1, Coa3, Dcaf15, Snw1, Cox18, Auts2, Acot1, Rpl23, Nckap5, Sra1, Cuta, Tspyl2, Eif4ebp2, Sp5, H2ac20, R3hdm4,
Slc50a1, Fzd7, Pigl, Sec16a, Prmt7, Taz, Ntaq1, Rfx1, Zfp830, Isyna1, Tmbim4, Lonrf1, S100a16, Paics, Ubl5, Dnah9, Ears2, Tiprl, Scyl3, Bzw2, Bub1, Klhl10, Adam15, Rpgrip1l, Anxa11,
Lcorl, Mpzl2, Epb41l1, Virma, Map2k2, Atp6v0d1, Ifrd1, Tspan4, Ski, Nudt13, Igsf8, Smbd1, Piwil4, Spring1, Klhdc7a, Gpr180, Sox21, Tada3, Ppa2, Ccar1, Rps6, Cald1, Rpl9, Eef1a1, Cpped1,
Ptk2b, Setd2, Tnfrsf12a, Chac2, Tcf24, Eif4b, Prpf40a, Clasrp, Erlec1, Nkiras2, Cep63, Efna1, Naa50, Cracr2b, Myh10, Fpgs, Klf9, Trim14, Mybpc2, Dst, Eps8l2, Ube2v1, Itprid2, Polr1f, Zfp622,
Eif2s1, St6galnac4, Fry, Smap1, Uxs1, Wrnip1, Prkra, Yeats4, Hdlbp, Zfyve26, Kdm4d, Hacd3, Krt7, Lrrc24, Stx6, Efhc1, Pon3, Siah2, Anapc7, Nckipsd, Zfand1, Misp3, Stard10, Ifngr1, Atg4d,
Lrrc52, Uba3, Mamdc4, Snx14, Phax, Lama5, Wipi2, Ints14, Gm19426, Smarcd2, Cep85, Zfp467, Oga, Atp6v0d2, Tmem237, Ctdp1, Plscr1, Wdr73, Fam187b, Dctn4, Zbtb38, Fam72a, Alg10, Hadhb, Usf2,
Lpcat1, Nfe2l1, Cwf19l1, Msl1, Zfp526, Hck, Pms1, Coasy, Rad9b, Tle3, Lman1, Kdm1b, Pltp, Trmt5, Ablim2, Sgta, Ddx49, Fhod1, Jun, Vkorc1l1, Tceal8, Ugcg, Cct5, Cirbp, Macrod1,
Scap, Ppp1r14b, Zscan20, Sri, Cfap126, Flad1, Phtf2, Shc1, Cog5, Ggps1, Lss, Ilk, Kmt2d, C1rl, Osbpl3, Rab15, Lsm12, Il11ra1, Ranbp1, Brd10, Myorg, Fmo2, Tekt5, Cdk1, Bard1,
Cops4, Rbbp4, Rgs10, Slc26a4, Ccser2, Creb3l1, Asb18, Idh1, Specc1, Arf4, Il6, Golm1, Bcl2l14, Stoml2, Nsun7, Rngtt, Esam, Psma6, Pusl1, Caprin1, Il10rb, Gm15446, Runx2, Nubp2, Ighmbp2,
Ankrd27, Tk2, Cacna1b, Wdfy2, Supv3l1, Rcan2, Nop16, Atp5mc3, Tmem201, Tdp1, Hdc, Trim12c, Anapc13, Ppp4r3b, Cep76, Inpp5e, Cept1, Snrnp70, Prkag3, Cdc26, Pofut2, Txndc9, Tacr1, Rbpj, Rbm25,
Pde4c, Espn, Cfap53, Cnga1, Atp13a4, Ppp2r5d, Spa17, L3mbtl2, Cbr2, Calcb, Slc25a17, Snhg16, Tapbpl, Sox4, Slc49a3, Cited2, Nradd, Sf1, Kif20a, Zmym3, Alg12, Arrdc2, Bcl2l1, Anapc4, Pgap3,
H3c2, Usp54, Gm20403, Retreg1, Atn1, Cradd, Stard3, Dynlrb1, Hcfc1r1, Ormdl1, Tyw1, Cic, Imp3, Mettl23, Mtdh, Zcchc17, Bccip, Taf10, Rab11fip2, Mapkapk5, Psph, Pknox1, Wee1, Uqcc2, Nim1k,
Ctdsp2, Otud4, Zbtb37, Ezr, Mat2b, Med6, Mef2d, Usp34, Cs, Carinh, Radil, Gm29609, Slc12a8, Prkd3, Rac1, Idi1, Hes1, Atf1, Acot2, Wars1, Mllt1, Marchf10, Mea1, Eif2b2, Aqp3,
Smad6, Acad8, Zkscan1, Dennd4a, Ndrg3, Dcaf4, Rufy4, Elob, Acss3, Gramd1b, Tmem109, Zfp960, Atg14, Hivep1, Prpf4b, Hipk2, Coq6, Fasn, Asb11, Pla2g4f, Polr3h, Polr1e, Itgb3bp, Cog1, Bcl2l12,
Tfpt, Lamb2, Tbk1, Gm28042, Slx4, Sf3b1, Gstt1, Ror1, Rab5b, Sorbs2, Paip2b, Foxj3, Lta4h, Lamc1, Rpusd4, Trpt1, Zfp668, A830005F24Rik, Asb15, Atp6v1a, Pcgf2, Large1, Clic3, Hgfac, Dhx29,
Scrn2, Coro7, Luc7l, Gnb2, Syt7, Zng1, Kif5b, Zfp277, Cox5b-ps, Gipc1, Cd9, Shmt2, Mrps33, Esyt1, Zmiz2, Ranbp10, Zfp704, Capn5, Nmt2, Sema4b, Mvk, Nhlrc3, Cryl1, Ech1, Tbrg1,
Prdx1, Gli2, Actl6a, Cenpt, Hmgcll1, Zfp414, Arhgdia, Hdgfl2, Asb1, Ptpn2, Rbm47, Baiap2l1, Scn1b, Glce, Ciao1, Tusc2, Men1, Fhl4, Tsc22d1, Urb1, Nkain1, Prr36, Hibch, Ubap1, Zfp623,
Ndufb3, Ubald1, Gemin6, Plat, Sphk1, Frmd4a, Uap1, Tor3a, Armc1, Slc39a4, Atp6v0c, Camkk2, Dhx58, Zfp760, Zswim8, Thrb, Fntb, Zfp950, Tnfrsf14, Bcar3, Cdc42bpa, Med7, Srsf9, Msh2, Tmem160,
Nbeal2, Pank1, Naa30, Gstcd, Abi1, Tulp3, Hagh, Mrps10, Zfp592, Mettl14, Cited4, Gosr2, Wbp1l, Eef1akmt2, Eif3b, Cacybp, Sh2d3c, Selenbp1, Arid4a, Supt5, Lemd2, Anxa6, Gabarap, Stip1, Papola,
Tmem106a, Hikeshi, Ash1l, Eml6, Rif1, Mideas, Sh2d5, Anks1b, Dusp23, Tbc1d4, Gm29427, Atp13a1, Cfap410, Zfp68, Amfr, Tnfaip3, Cyp4v3, Pdia4, Mcph1, Slc6a19, Elf2, Mvb12a, Stambpl1, Actg1, Ifih1,
Ubap2, Snx11, Dicer1, Ubb, Tmem151a, Pcna, Mlxip, Malsu1, Edem2, Elp1, Ccnk, Mxra8, Creb3, Mta2, Abca17, Scx, Snx12, Samd9l, Btc, Tmbim6, Tnfaip8, Ctsd, Tgfbr2, Ippk, Fbxl20,
Zfp36l1, Neil1, Dnali1, Xpa, Cdc42se2, Zbtb4, Smok2a, Med18, Zkscan3, Cmpk2, Armcx1, Clba1, Eme2, Gm10447, Mat1a, Kifap3, Mief2, Prr5, Ppp3ca, Tmed3, Scaf1, Msl3l2, Cdnf, Hnrnpc, Thap2,
Odr4, Ttc7, Exosc10, Dhx36, 4933430I17Rik, Nop10, Pip4p2, Atp8b2, 9130230L23Rik, Cflar, Tmem229b, Poli, Efnb1, Ptp4a1, Map3k9, Spdye4b, Aph1a, Ntn1, Chfr, Polr1a, Ip6k2, Mertk, Ttc13, Ramac, Plb1,
Adamts1, Extl1, Ldaf1, Hbp1, Siah1b, Mdm2, Arhgap12, Neurl2, Ing3, Nav2, Zfand3, Itga9, Lrrc28, Wdr25, Polr2i, Yju2, Glul, Acbd5, Galc, Hmgn2, Slc25a39, Rasa1, Emb, Eif2s2, Smad3,
Gm14403, Prpf8, Prpf4, Caskin2, Mfn1, Snrpb2, Bphl, Pfkm, Azin1, Ewsr1, Mybbp1a, Ubxn1, Hsdl2, Snrnp200, Ndufa11, Gfpt1, Mx1, Dram2, Ddx50, Snx16, Zc3h12c, Tcof1, Snx18, Bcorl1, Grb14,
Sema4a, Stag2, Rrp8, Egr1, Pyroxd1, Top3a, Bmp6, Rab3ip, Mon1b, Ssu72, Cadm2, Adnp, Ampd2, B9d1, Pik3r3, Zfp1006, Cd36, Rasa2, Tasor, Nudt18, Cstf2, Uqcrq, Ppp6r3, Ptpn4, Fubp1,
Rps25, Yap1, Ttc32, Me1, Pptc7, Scaf11, Ptges3, Iftap, Gtf3c6, Pik3cb, Cttn, Cebpg, Zc3h10, Dync2h1, Stap2, Myo6, Lims1, Eif2ak3, Tpst2, Tubg1, Rap1gap, Atp6ap1, Snrnp40, Drc3, Pex11a,
Zfp142, Abtb2, Cct7, Arhgef40, Ntmt2, Klhl21, Rufy3, Nfic, Plpp1, Lrp1, Zfp949, Rnf121, Cep131, Pex10, Msrb1, Aox1, Sir2l1, Proser3, Ranbp3, Atf2, Ormdl2, Rab13, Klhl24, Ap5m1, Csf2,
Zfp41, Rasal2, Wdr62, Mpp7, Col12a1, 1810010H24Rik, Nktr, Taf1a, Matn3, Rbm43, Rev3l, Marchf8, Mad2l1, Gbp4, Mrpl34, Slc35a4, Sp100, Dsel, Rgl2, Ubfd1, Asic3, Znrf1, Crebrf, Nutf2, Ap2b1,
Hdhd3, Snx29, Rps6ka2, Vapa, Slc35a1, E2f3, Arrdc3, Mios, Ube3c, Twnk, Met, Bahcc1, Yif1a, Eri2, Taco1, Fiz1, Atg9a, Dusp4, Prpsap2, Sned1, Map3k14, Mgst3, Lgi3, Tc2n, Vac14,
Tfdp2, Ikbip, Nek11, Epn1, Rassf4, Dhodh, Zeb2, Rab3a, Ubr3, Cul1, Vps35, Dapk2, Zfp74, Sptan1, Dnase2a, Ifi27, Uimc1, Tedc2, Usp35, Trip12, Commd1b, Cyp46a1, Ndufab1, Seh1l, Ap1s1,
N4bp2, Slc16a3, Ano8, R3hdm2, Prpf31, Necap2, Hivep3, Phf6, Ccdc186, Etv3, Rex1bd, Marchf6, Slco2b1, Gbe1, Tcf3, Jmjd7, Pik3c2g, Polr1g, Rabep2, Rccd1, Acaa1a, Akt1s1, Mid2, Pkm, C1galt1c1,
Pigc, Gpi1, Arhgef19, A730049H05Rik, Gm28047, Mia3, Tfcp2l1, Pycr1, Apmap, Adar, Rnf169, Cyth1, Tlcd3a, Zfp827, Glb1l2, Elof1, B4galt1, Srcin1, Fbxo41, Fzd5, Rpl23a, Nkapl, Mcm4, Slc9d1, Klf4,
Psmd13, Mbd2, Polr2b, Tbcc, Ccdc62, Trip13, Lrrcc1, Peak1, Bcl2a1d, Cnot2, Gpt2, Tfam, Asxl2, Gpr146, Mst1, Tsacc, Zfp715, Napepld, Thoc3, Sgf29, Cfap45, Ppargc1a, Ccni, Pex6, Dbi,
Rdh13, Ap2m1, Nup214, Ces1e, Bcl9l, Bag6, Golgb1, Xdh, Lamtor3, Maskbp3, Zfp937, Klhdc3, Xpo6, Btbd10, Kifbp, Dbr1, Krt23, Ptpa, Cfap54, Actb, Kat5, Aplp2, Ago1, Gm20441, Maip1,
Pdcd10, Ahcyl2, Catsper2, Stam2, Tinf2, Slc34a2, Ccdc30, Il13ra2, Tll2, Dbp, Gch1, Gpr107, Ppp2r1a, Txnl4b, Mib2, Gar1, Gm11110, Acbd7, E2f1, Nol4l, Gtf2e1, Ddx59, Tcte2, Copa, Tet3,
Cibar2, Uqcc1, Tsnaxip1, Actr2, Itgb6, Amacr, Kif24, Prrc2b, Edn3, Zfp563, Pkp4, Zfp932, Cdkn3, Phb2, Clp1, Smap2, Urgcp, Cbx2, Acaa2, Btbd2, Slc8b1, Tgm1, Sox12, Vps18, Ccz1,
Dtx2, Shroom4, Rfc2, Mcmbp, Hexim1, Mtnap1, Dennd1a, Ralbp1, Dnmt3a, Wsb1, Pnrc1, Lsg1, Dab2ip, Rab10, Apoc2, Rabac1, Ttyh2, Nmb, Bmf, Entpd7, Agl, Parp3, Dmac2l, Aldh1a1, Sec24c,
Smad4, Chmp5, Glrx5, Sec61b, Selenbp2, Foxo1, Fgb, Rhbdd2, Eva1a, Fzr1, Kif17, Mrpl11, Txlng, Dhps, M6pr, Ywhaz, Ptges, Vps26b, Polr3k, Niban2, Gem, Rbpms, Ptcd3, Hif3a, Crls1,
Lyn, Fhdc1, Sptbn1, Smpd3, Ankle2, Nebl, Cdc42ep2, Vps50, Tceanc, Ino80, Bpifb5, Azi2, Prdm9, Dtx3l, Nanp, Relb, Sema3c, Pbld2, Rdm1, Ammecr1l, Mims2, Abca3, Gnat1, Trpm6, Rps6ka5,
Plaat3, Utp23, Entpd1, Rragc, Gbf1, Crebl2, Cct6b, Psmd2, Tnks, Psmg2, Ccdc51, Bloc1s1, Trpc4ap, Pak1, Ubash3b, Clcn3, Ybx1, Zbed4, Mnd1, Ano1, Tent5d, Dnajc18, Ifngr2, Mynn, Rmi1,
Rnf44, Lmtk2, Git2, Prdm11, Cenpc1, Btg1, Aff1, Acbd4, Csk, Serpinb6b, Irf3, Ttbk2, Gpatch8, Flvcr1, Camkmt, Zfp768, Prrc2a, Ccdc150, Krt19, Czib, Zranb1, Eef1akmt3, Slx4ip, Klhl17, Lsm5,
Wasf1, Emsy, Afg2a, H2ac23, Ap3m1, Nucks1, Helz, Ano9, Cimap3, Dnaaf3, Nphp3, H2bc3, Rad54l2, Asap1, Letm2, Atp6v1d, Brat1, Rnf220, Ca4, Synj1, Thoc6, Col4a3, Zfc3h1, Sco2, Rhoa,
Fbxo4, Nosip, Opa1, Pate2, Akap7, Tuba8, Tank, Rad50, Polg, Rnf13, Bcas3, Dedd, Prepl, Zfp113, Tspan17, Rpl4, Tnpo1, Tmem243, Trappc12, Setd3, Efr3b, Ndc1, Zfp652, Liph, Slc9a5,
Srfbp1, Hipk3, Pdik1l, Tbc1d13, Gm42878, Pde6d, Zfp628, Sf3b2, Gm28043, Slit2, Ipo11, Ak2, Phlpp2, Nherf1, Ier5l, Irf2bpl, BC049762, Emc9, Gas2l1, Kat14, Chmp6, Cyth2, Rdh16f1, Msl3, Ngly1,
Triqk, Fgfr1op2, Cfap69, Gstt3, Unc119b, Pgap1, Kmt2a, Rec8, Herc2, Cyb5r1, Hivep2, Tmem268, Zfp91, Mrpl12, Ruvbl2, Cdh4, Traf7, Irf1, Tomm22, Tspan9, Hjurp, Pidd1, Bicd1, Gpn1, Asb7,
Spata6l, Rpl32, Cpne2, Zfp574, Arhgap22, Mvd, Smg5, Mbip, Faap100, Prdm16, Homez, Setd1a, Pik3c2a, Fos, Tprn, Cpeb3, Dtymk, Col4a4, Nr1d2, Dus2, Filip1, Fmc1, Cdk14, Rnf122, Glud1,
Nfkbib, Derpc, Samd12, Txn1, Aplf, Gtpbp2, Tpcn2, Arpc5l, Tmbim1, Nod2, Magi1, Gja5, Kcnip4, Rbp4, Pikfyve, U2af1l4, Dph2, Gadd45a, Calcoco1, Foxp1, Ehd4, Thada, Rcor3, Mff, Naa40,
Gfus, Elovl5, Lipt1, Thsd1, Daam1, Dse, Dmtf1, Zfp866, Pcx, Sars2, Prorsd1, Tmem184c, Fgf7, Ndufv2, Tomm70a, Copz1, Mdm4, Ssbp2, Ccdc74a, Cep128, Ap1m1, Utp11, Myo9b, Med17, Ppip5k1,
Sash1, Gss, Hirip3, Lnpep, Irs1, Mical2, Grb7, Chd8, Fbxo47, Prkcz, Tmem220, Taf8, Zfp36, Arc, Cdca7, Oaz2, Uqcc3, Hpf1, Slc3a2, Hs3st3b1, Pitpnb, Aurkb, Mroh1, Ttc1, Tchp,
Irx6, Gpc4, Morn5, Tmem161b, Pias4, Polrmt, Cmtm8, Tmod1, Asl, Coq9, Bcr, Ankrd10, Tmem198b, Snx17, Gga3, Gca, Smim7, Slc39a3, Ppil4, Zfp709, Pnpla2, Nedd9, Ccdc102a, Cnot8, Gm9936,
Crem, Rnf7, Ccdc134, Abhd8, Slc25a44, Jade3, Selenop, Cfap97d1, Sema3g, Gart, Fbxl12, Eprs1, Tsga10, Btbd3, Gm28557, Pou2af3, Por, Top3b, Ehd1, Ggcx, Cbr1, Irx1, Vcpip1, Gmpr2, Manba,
Ergic1, Kbtbd7, Deaf1, Etv5, Hepacam2, Ckap2l, Wars2, Tmcc3, Smcr8, Crocc2, Maml3, Exoc5, Sik2, Alms1, Cibar1, 2510039O18Rik, Fndc11, Ubqln4, Isoc2a, Plcb2, Plcg1, Ahcyl1, 6430548M08Rik, Cit, Eif2a,
Lamc2, Snrpd3, Kank1, Mid1, Ltbp1, Mpc1, Pxylp1, Cux1, Uck2, Perm1, Gtpbp1, Epc1, Rbfox2, Uri1, Napa, Fbp2, Pet100, Tmem131, Prokr1, Lemd3, 3300002I08Rik, Cipc, Rhbdd3, Ocln, Dclk1,
Tnrc6b, Trib2, Ddx4, Fam168b, Lin52, Sidt1, Mix23, Cdkn2c, Pdp2, Qtman, Myo10, Faf1, Dpysl3, Zfp566, Egfl6, Tecrl, Pcnx4, Dctn5, Kpnb1, Slc23a3, Rcor1, Vcpkmt, Imp4, Prkab1, Camsap2,
Pml, Mpv17l, Fbxo9, Gpr108, Thg1l, BC024139, Usp38, Tsc1, Adamts3, Plekha3, Klf7, Zfp787, Parm1, Nacc2, Stox1, Mpp1, Adprm, Dhx37, Ticam1, Syngr2, Trim59, Serac1, Nat9, Eeig1, Meig1,
Slc68a1, Cep97, Nsmf, Polr2j, Pigh, Adnp2, Erbb3, Fam221a, Armc7, Ska2, Slc23a2, Nedd1, Psenen, Rilpl2, Ptpn12, Abcb6, Fanca, Lsm4, Cstdc2, Rnf32, Il7, Cdkn2d, Stpg1, Traf3, Itpr1,
Gjb4, Spint1, Apobec3, Kdm4b, Fyn, Anxa5, Unkl, Cers2, Siae, Zfp608, Carf, Tmem131l, Mgme1, Rpl15, Pnma8a, Zdhhc3, Abcd3, Myl9, Limk1, Rnf8, Tob2, Dvl3, Zfp398, Pdk2, Wasf2,
Mipep, Birc2, Nup93, Pim3, Slc12a4, Fam32a, Fbxl13, Ovol1, Syt8, Fam216a, Ccdc25, Zfp759, Map3k8, Muc4, Fam114a2, Ube2d3, Slc71a2, Pdzk1ip1, Zfp595, Zfp7, Tpt1, Tmem102, Grk5, Bpnt2, Hexim2,
Fads3, Cstb, Gramd2a, Pls1, Pign, Rabl3, Ect2l, Sntb2, Etfdh, Rab40b, Gins2, Phf21a, Eri3, Large2, Pip4k2b, Tmem259, Togaram1, Bbof1, Myl4, Golga5, Tbcd, Srr, Appl2, Optn, Lman2,
Egfl7, Mterf2, Or5k8, Uggt1, Dcaf1, Nelfcd, Idh3a, Capza1, Zfp266, Sec14l4, Tet1, Fkbp3, Pinlyp, Ing2, Ak6, Taok2, E130208F15Rik, Atp5if1, Tubgcp3, Fbxo36, Tmem213, Nr6a1, Lims2, Rab3gap2, Prmt5,
Cep164, Hnrnpll, Klhl2, Wdr91, Mapre3, Zfp825, Arhgap24, Gm28051, Erp44, Jcad, Dcph1, Fuom, Capn15, Gjb3, Kctd9, Galk2, Rgs3, Dot1l, Eif4a3, Prxl2c, Dcpp2, Dbnl, Agpat2, Irx5, Fip1l1,
Rprm, Il24, Cks2, Ppp2ca, Mtmr9, Fbxo24, Fmnl3, Rassf7, Areg, Nus1, Ca7, Gmppb, Ap2s1, Rundc1, Arpc4, Cdc50b, Stx4a, Tmem9, Rtl5, Rhbdf2, Fgf1, Adk, Cryz, Thbs3, Entrep1,
Tnfsfm13, Abl1, Snrpd2, Il17rc, Gstz1, Eda, Sacs, Hopx, Naa35, Gcat, Phip, Steap4, Stk24, Gdi2, Yipf5, Trappc13, Slc22a15, Vmn1r4, Rnf185, Svil, Ntan1, Gng12, Clec2d, Map3k5, Pcf11,
Pten, Zfp575, Nudt5, Calm3, Bckdhb, Sfpq, C2cd5, Adipor2, Nhej1, Lypd2, Dock7, Tyw2, Dtwd2, Vasn, Kif16b, Tmem256, Galr3, Itga6, Rbfox3, Crocc, Lmbr1, Aldh4a1, Lamtor1, Vps29, Frmd6,
Depp1, Kat7, Ywhah, Mtmr6, Csnk1a1, Bud13, Rnf126, Tle4, Fez2, Lama3, Mtln, Pigs, Nagk, Tomm40l, Zfp384, Jade1, Dis3l, Sp2, Nrarp, Smad5, Rhot2, Picalm, Cant1, Zdhhc16, Ate1,
Zfp54, Sumf1, Gtf3c2, Stim1, Toe1, Bloc1s3, Arhgap23, Tmem123, Srf, Chmp4b, Phactr4, Smarcd1, Ticrr, Pde5a, Sez6l2, Dusp19, Gcnt2, Tmem50b, Eif3f, Nudt6, Wbp11, Pttg1, Tmem164, Gsdma2, Klf3,
Tsc22d4, Prrg2, Prdx5, Mylk, Adgra3, Tmco6, Ephx3, Cilk1, Moap1, Sesn3, Cth, Capsl, Akap10, Eny2, Kcnc3, Chtf8, Pomt1, Slc30a5, Pwwp3a, L3hypdh, Slc43a2, Got2, Zfp260, Asf1b, Rps5,
Churc1, Axin1, Cyb5r4, Ogfrl1, Pgm2l1, Ncf1, Tmem115, Gm5113, Jkamp, Wsb2, Abhd17c, Zfand5, St6galnac6, Tas1r1, Lrrc42, Ugp2, Lonp2, Prodh2, E2f2, Ccp110, Zfyve19, Arfrp1, Klc4, Phldb3, Rfx7,
Cand1, Aox3, Cd82, Mms19, Ces1d, Extl2, Ift27, Lysmd3, Tmem97, Ccdc12, Degs1, Odf2, Inpp5d, Braf, Ppp1r3f, Ikbkb, Acox1, Ttf2, Exosc5, Med29, Fgf9, Rae1, Abce1, Pmp22, Piezo1,
Slc6a9, Osgin2, Foxp4, Phf20, Baz1b, Sh3rf3, Pemt, Arpc3, Spc24, Cd68, Maob, Ankrd35, 1810049J17Rik, Hpx, Zfp865, Rab38, Ttc8, Sparc, Zfp292, Jrkl, Spcs3, Hmgcr, Nmbr, Uqcr10, Pygo2,
Umad1, Trim3, Pcdhga11, Arid3a, Ppp1r9a, Vhl, Isg20, Nt5c3b, Svip, Ccnf, Cast, Guca2a, Tnrc6a, Plagl2, Irak2, Cd38, Ggct, Dgkq, Cops6, Abcf3, Ppil2, Hook2, Edrf1, Nlgn2, Zer1,
Paxip1, Laptm4b, Rps20, Spata20, Bcl2a1a, Cfl2, Tmem41b, Tmem60, Shroom1, Pnkd, Tbce, Mtcl1, Zfp112, Casp2, Osbpl8, Prcd, Srd5a1, Ugt1a6a, Slc15a4, Adgrg1, Ttc12, Eif4a1, Polm, Fam222a, Noc3l,
Zfp868, Cbfb, Llph, Cdk5rap3, Pcolce, Psmd11, Dcp2, Coa4, Zfp282, Zfp882, Tmigd3, Ffar4, Septin7, Cnpy2, Ndufa9, Adamts9, Heatr1, 1700056E22Rik, Sesn1, Cbx5, Srsf6, Il17rd, Wapl, Il22ra2, Kcnk5,
Igfbp6, Zfp644, Mfsd8, Psmd14, Creb3l2, Lyrm1, Btbd9, Vdac1, Eif4e2, Pisd, Selenos, Stam, Dstn, Nid2, Rab1b, Phka1, Tmem209, Aimp2, Vmac, Zfp719, Tmem171, Jarid2, Cpa6, Chtf18, Mettl28,
Max, Grn, Clk1, Cox5b, Erh, Taf15, Gga1, Rfk, Fgfr2, Rev1, Pars2, Tfb2m, Zfp35, Snupn, Hnrnpul1, Mrpl57, Mlana, Sgo2, Esco2, Dgkd, Ca11, H2bc9, Zfp444, Rcc1l, Ppp2r5b,
Gm20517, Shmt1, Abcf1, Itpkc, Brsk2, Afp, Cx3cl1, Bfar, Papss1, Gtf2i, Esyt2, Slc7a6os, Haus8, Zfp809, Lrmda, Fzd2, Eef1d, Slc30a6, Ulk1, Vsig8, Dmp1, Ankrd16, Utp4, Tln1, Sarnp,
Mrps12, Ddx24, Mrps26, Wdr53, Zfp418, Psmc4, Rsrc2, Hcrtr2, Cox6b1, Uaca, Zfp790, Gm13030, Atp1b2, Tesk1, Tom1l2, Mcm2, Ramp1, Ascc1, Wrap73, Cfap184, Dph7, Tspan11, Strn3, Dpysl5, Mtx1,
Cyrib, Iffo2, Lpin3, Myo5a, Kdm4a, Mtpn, Phlda1, Cdc20, Arl5a, Tasor2, Csnk1e, Safb2, Pmvk, Rps6kb2, Akr1b10, Man1a, Tmem205, Mri1, Ppp1r8, Psmb1, Psma4, Cwf19l2, Eloa, Slc25a12, Nsun6,
Klhl12, Arg2, Rab34, Tmco4, 2310022A10Rik, Axdnd1, Cfap77, Smyd1, Hsp90ab1, Pnp, Ap3s1, Tafa4, S100g, Arid4b, Psmd4, Elf3, Dbf4, Ogg1, S100a13, Tnfsf12, Msto1, Prc1, Ube3b, Zfp335, Eva1b,
Fbxw4, Ninj1, 1810062G17Rik, Hdac7, Slc9a1, Dnajb5, Hs3st3a1, Manf, Pdzrn3, Ndfip2, Lrp2, Ifrd2, Bckdha, Ptpn21, Cbs, Abcc10, Anp32e, Map2k3, Stard13, Mpv17, Kctd15, Gm10699, Gigyf2, Cdh24, Apex1,
Mmut, Stk16, P2ry2, Fhip2b, Fbxo22, Lacc1, Plod3, Id3, Ric8a, Vdac2, Cox6c, Lekr1, Trappc4, Rmnd5a, Mau2, Fdxr, Arhgap17, Cyb5d1, Med4, Gstk1, Pigx, Enpp4, Junb, Pla2g4a, Tra2b,
Hpcal1, Cers1, Cpeb1, Ccny, Rars2, Cebpd, Tmem87a, Eif3k, Gon7, Prmt3, Lingo2, Fbh1, Syt2, Akap4, Zfyve21, Tpm3, Nup58, Zc3h13, Numbl, Dync1i2, Adi1, Tg, Klhl28, Mdh1b, Gm2a,
Ints13, Plk1, Zkscan8, Rnf216, Gapdhs, Ap3b1, Ubxn11, Scamp3, Wdr5b, Psma1, Ddost, Commd1, Fhip2a, Cops7b, Ddx11, Plagl1, Dmxl2, Kif14, Uap1l1, Nr5a1, Hp1bp3, Pole, Sclt1, Lrrc10b, Xrcc3,
Spdl1, Sinhcaf, Anxa4, Skic8, Zfp524, Rexo2, Lrpap1, Fgd4, Dlgap5, Qtrt1, Tmem176a, Gramd4, Stx17, Trim68, Slc25a45, Cdca5, B3galnt2, Acvr1, Zfp786, Six4, Atad2, Atp5pf, Kat8, Rabgap1, Zbed6,
Mrm3, Uba6, Tekt3, Tmsb4x, Vta1, Lonp1, Zfp605, Ola1, Tsn, Cyp3a13, Nadk, Wdr3, Phf12, Cul2, Fastkd2, Derl3, Isy1, Cds1, Ankrd40, Zfp687, Cdc73, Ubc, Hdac5, Rad23b, Lrrc8d,
Cacng1, Wwc2, Tmie, Osbpl9, Rad51ap1, Lmo3, Axin2, Pik3ip1, Wdcp, Ubr2, Slc37a1, Dynlt2b, Mrps25, Ppp2r5c, Nip7, Acap3, Gm49342, Septin2, Alkbh7, Rfxank, 4930558K02Rik, Fam53b, Tirap, Klhl36, Cyp24a1,
Cotl1, Entpd5, Rmnd1, Smyd5, Mrps16, Casp8, Mad1l1, Ccar2, S1pr5, Pdap1, Acmsd, Fdft1, Il20rb, Tbl1xr1, Tusc1, Pecam1, Slc25a5, Frs3, Eif4g3, Nicn1, Fryl, Ccdc18, Thap12, Gpcpd1, Smpd5,
Cep57l1, Ttc39d, Mettl18, Iqcg, Glcci1, Mettl21c, Pgls, Rsad1, Dnaja4, Fubp3, Slc25a23, B230307C23Rik, Dcaf13, Stat3, Rab22a, Hif1an, Lgals9, Acin1, Rdx, Atp2c1, Insig2, Airim, Plscr3, Mfsd2b, Brd8,
Syvn1, Tmem127, Tbc1d14, Coro2b, Vpreb1a, Hsf1, Rcbtb2, Ostc, Cyb5rl, Pik3r2, Ankmy2, Smim11, Gclm, Cfap298, Gm37240, Cnpy3, Stkld1, Crybg2, Pofut1, Agpat3, Gm20521, Tspan31, Lmo7, Tns4, Anapc16,
Tph2, P2rx2, Nbeal1, Ikbkg, Mlh1, Parl, Otud6b, Kcnmb4, Wwc1, Rnf11, Adprs, Klhdc8a, Ier2, Itgb1, Ruvbl1, Fgd2, Rnf14, Mmachc, Slc25a40, Ppp2r2d, Poc1a, Tppp3, Ppm1j, Eif4g2, Anxa3,
Tgfbr1, Trmt112, Grk3, Rogdi, Rab42, Arf6, Zc3h7a, Sec23a, Clk2, Pdcd5, Tex261, Ndufa3, Zfp740, Dnaja1, Crb3, Emx1, Col18a1, Mrpl54, Dhrs7, Ccdc32, Cry1, Mlph, Spc25, Slc16a6, Nherf2,
Scaf4, Rpusd1, Stim2, Otud7b, Gnpnat1, Abracl, Tmx1, Inpp4a, Fam234b, Tmtc3, Fitm2, Cav2, Dusp18, Dpf1, Mecr, Smtnl2, Vps72, Wdr70, Hdac10, Rtn2, Kcnj4, Dars2, Nol10, Fstl3, Ctdsp1,
Nkiras1, Ccne2, Syn3, Zwilch, Fbxo21, Gabpa, Wbp1, Apcdd1, Wipi1, Garem2, Cox7a2l, Them6, Ncdn, Frat2, Slc66a3, H2ac22, Cdan1, Exoc4, Htra2, Etl4, Pdk1, Rgl1, Slc31a1, Paqr8, Rnf31,
Klhl13, Rara, Tmem107, Pam16, Rps26, Clybl, Tmem176b, Thumpd1, Ddx23, Orm3, Depdc5, Kifc1, Relch, Col7a1, 3110001I22Rik, Ephb4, Timm10, Afdn, Aco2, Ift74, Gja1, Tsc2, Cnot6l, Slf2, Mov10,
Gng7, Dr1, Pla2g2c, Prpf38a, Tspan12, Zfp655, Mgst1, Larp4b, Mafk, Morf4l2, Psme2, Hspd1, Drap1, Sin3a, Smim33, Kpna4, Prep, Tomm5, Rfx5, Arhgef2, Atm, Cpq, Sbds, D630045J12Rik, Tesk2,
Ccdc14, Utp15, Akap13, Tmem106c, Ostm1, Sh2d4a, Mospd2, Hnmt, Washc1, Tmsb10, Phf19, Rnf215, Babam1, Eci1, Timmdc1, Rptor, Slc27a2, Dcpp1, Rtn4, Micu1, Myl6b, Brip1, Gm29394, Rapsn, Timm13,
Chmp3, Hsd17b14, Vwa2, Sec14l2, Ehbp1, Pafah1b3, Psme3, Pprc1, Rps17, Ttll11, Slc25a20, Prkab2, Gemin7, Ric1, Soat2, Mrpl1, Trex1, Foxa3, Hist1h2ap, Tsnax, Srpra, Snapin, Acsl3, Spg11, Prcc,
Rheb, Fbxl4, Fads1, Tmem33, Dusp8, Mad2l1bp, Trpm8, Sntb1, Nhlrc2, Jup, Tbc1d19, Rrp7a, Arhgef18, Nubpl, Pdss2, Trappc9, Dact3, Fahd1, Gtf2h1, Cep112, Usp12, Tcf7l2, Plcxd1, Cisd3, Gm49486,
Pde7b, Rps6ka4, Slc39a10, C3, Phf13, Pigg, Ccnyl1, Bola2, Hnrnpa1, Spred2, Nsun2, Hmgb2, Galnt2, Tubb2b, Ptpn14, Rnps1, Cstf3, Mycbp2, Aste1, Lmtk3, Mrrf, Xpr1, Nrbf2, Cebpb, Araf,
Aftph, Gm26920, Ftsj3, Thrap3, Ndufaf3, Akap11, Nos1ap, Pfdn1, Cdc123, Itpripl2, Rab8b, Dennd5a, Dap3, Castor1, Poglut2, Rcan1, Arl14ep, Etfb, Mbd3, Stat5a, Ucp2, Phldb1, Lsmem1, Spsb2, Mettl25b,
Oma1, Tbc1d16, Tmem177, Ccdc124, Actr6, Aven, Tubd1, Slc39a11, Ddhd1, Tmem218, Smim20, Tmem38a, A330017A19Rik, Zc3h6, Glg1, Kif21b, Trmt2a, B4gat1, Wdtc1, Rhobtb2, Gprc5a, Lrat, Kansl1, Fcmr, Sptssb,
Camk1, Prtn3, Arfgap2, Tm6sf1, Mcl1, Ppfia4, Arid5a, Bicd2, Ptov1, Ubxn2b, Ppp5c, Ncln, Brms1, Hnrnpa0, Myl12b, Zfp395, Cldnd1, Rin1, Suco, Mtf2, Pstpip2, Tpr, Syne2, Rprd1b, Fuca1,
Rab5a, Dennd2d, Klhdc8b, Elmo2, Rpl19, E4f1, Micall2, Sap30, Rnf6, Macroh2a1, Nap1l4, Cln6, Ahctf1, Dcbld2, Pex12, Ankhd1, Gstt2, Ldlrad3, Mcfd2, Zfp229, Eml4, Aph1c, Gaa, Arhgap1, Rbm15,
Crygn, Smarcb1, Dbil5, Pdhb, Xpot, Cdc27, Lmbrd1, Arl4d, Rab3c, Snx5, Ndufc1, Slc18a1, Slc25a53, Mblac2, Dnmt1, Tbc1d10b, Rnf141, Shisa5, Dgkz, Cnot9, Tomm34, Vegfb, Hspb6, Marchf4, Ppp2r2a,
Cytip, Ttc19, Zfp672, Dact2, Ube2t, Ift46, Abl2, Psmd12, Rpap1, Copg2, Eps8l1, Zcchc4, Jtb, Tbc1d8b, Bmpr2, Isg20l2, Rangap1, Gtf2a1, Zbtb16, Arhgef10l, BC016579, Eif2b4, Abcd1, Sgms2, Sar1a,
Etv1, Wdr44, Hsph1, Ube2n, Oxr1, Arap1, Hsd17b4, Ralgps1, Casc3, Hspa8, Gtf2h3, Trim23, Jak3, Btbd7, Nedd4, Pdcd6, Nsd3, Aebp2, Cep19, Slc19a1
